GO term: positive regulation of antibacterial peptide production
Species: Mus musculus
Database: Gene Ontology annotations
Description: Any process that activates or increases the frequency, rate, or extent of antibacterial peptide production.
Identifier: GO:0002803
Synonyms: up regulation of antibacterial peptide production; up-regulation of antibacterial peptide production; upregulation of antibacterial peptide production
Parent terms: is a positive regulation of antimicrobial peptide production; is a regulation of antibacterial peptide production; is a positive regulation of defense response to bacterium
Regulates: positively regulates antibacterial peptide production
Child terms with annotated genes: positive regulation of antibacterial peptide biosynthetic process (1)
Aspect: biological process
Evidence codes: IEA electronic annotation; ISO sequence orthology

Genes annotated directly (2):
- Klk7 (kallikrein related-peptidase 7 (chymotryptic, stratum corneum)): involved in, ISO
- Pgc (progastricsin (pepsinogen C)): involved in, IEA; ISO

Further genes annotated to more specific terms (1):
- Nod2 (nucleotide-binding oligomerization domain containing 2)
